Disease: ataxia-oculomotor apraxia 4
Species: Caenorhabditis elegans
Database: Alliance of Genome Resources disease annotations
Description: An autosomal recessive cerebellar ataxia that is characterized by onset of dystonia and ataxia in the first decade and that has material basis in homozygous or compound heterozygous mutation in the PNKP gene on chromosome 19q13.
Identifier: DOID:0081383
Synonyms: AOA4; ataxia-oculomotor apraxia type 4; ataxia with oculomotor apraxia type 4
Parent terms: is a autosomal recessive cerebellar ataxia; is a apraxia; is a ataxia telangiectasia; is a Hereditary Eye Diseases
Evidence codes: IEA electronic annotation

Associated genes (1):
- F21D5.5 (uncharacterized protein): implicated via orthology, IEA based on PNKP (Dme), PNKP (Hsa)
